Developmental Disabilities
Homo sapiens, Comparative Toxicogenomics Database

Identifier: MESH:D002658

Marker or mechanism genes (31):
- ARFGAP1 (ARF GTPase activating protein 1): PMID 20805988
- AS3MT (arsenite methyltransferase): PMID 28235556
- CAMKMT (calmodulin-lysine N-methyltransferase): PMID 26247364
- CBL (Cbl proto-oncogene): PMID 20694012
- CHD4 (chromodomain helicase DNA binding protein 4): PMID 30559488
- CHRNA4 (cholinergic receptor nicotinic alpha 4 subunit): PMID 20805988
- CNTN4 (contactin 4): PMID 15106122
- DOCK8 (dedicator of cytokinesis 8): PMID 18060736
- DRD2 (dopamine receptor D2): PMID 21592505
- HSPB9 (heat shock protein family B (small) member 9): PMID 31546644
- IFT25 (intraflagellar transport 25): PMID 31546644
- KCNQ2 (potassium voltage-gated channel subfamily Q member 2): PMID 20805988, 27602407
- KCNT1 (potassium sodium-activated channel subfamily T member 1): PMID 23086397
- KIF1A (kinesin family member 1A): PMID 30559488
- LRP2 (LDL receptor related protein 2): PMID 17632512
- MAPK3 (mitogen-activated protein kinase 3): PMID 30559488
- MECP2 (methyl-CpG binding protein 2): PMID 19559301
- MSL3 (MSL complex subunit 3): PMID 30224647
- NANS (N-acetylneuraminate synthase): PMID 27213289
- NTRK2 (neurotrophic receptor tyrosine kinase 2): PMID 15494731
- PMP22 (peripheral myelin protein 22): PMID 17275665
- PNKP (polynucleotide kinase 3'-phosphatase): PMID 20118933
- PTEN (phosphatase and tensin homolog): PMID 18759867, 19265751, 19321504
- SHANK3 (SH3 and multiple ankyrin repeat domains 3): PMID 16284256
- SLC2A1 (solute carrier family 2 member 1): PMID 10980529, 11603379, 9462754
- SLC33A1 (solute carrier family 33 member 1): PMID 22243965
- SLC4A4 (solute carrier family 4 member 4): PMID 18614622
- SLC6A8 (solute carrier family 6 member 8): PMID 11326334
- STAMBP (STAM binding protein): PMID 23542699
- TBCD (tubulin folding cofactor D): PMID 27666370
- WDFY4 (WDFY family member 4): PMID 30559488
